Organism: Gallus gallus
Source: Gene Ontology annotations
Aspect: biological process
Evidence codes: IBA biological aspect of ancestor; IEA electronic annotation

Genes annotated directly (2):
- DNAJC17 (DnaJ heat shock protein family (Hsp40) member C17): involved in, IBA
- TFIP11 (tuftelin interacting protein 11): involved in, IEA; IBA

GO term: spliceosomal complex disassembly
Disassembly of a spliceosomal complex with the ATP-dependent release of the product RNAs, one of which is composed of the joined exons. In cis splicing, the other product is the excised sequence, often a single intron, in a lariat structure.
Identifier: GO:0000390
Synonyms: spliceosome complex disassembly
Parent terms: is a protein-RNA complex disassembly; part of mRNA splicing, via spliceosome
